Organism: Homo sapiens
Source: miEAA, miRPathDB Reactome mature

microRNAs (19):
hsa-miR-223-3p hsa-miR-7160-3p hsa-miR-302b-3p hsa-miR-4483 hsa-miR-550a-3p hsa-miR-6846-3p hsa-miR-541-3p hsa-miR-200c-5p hsa-miR-331-3p hsa-miR-626 hsa-miR-4308 hsa-miR-3152-3p hsa-miR-3651 hsa-miR-6876-3p hsa-miR-654-5p hsa-miR-1915-5p hsa-miR-1293 hsa-miR-296-5p hsa-miR-6841-3p

microRNA set: RNA Polymerase III Transcription
